spermine
Homo sapiens, DSigDB

Evidence: Therapeutic Target Database

Inhibitor (6):
- CA14 (carbonic anhydrase 14)
- CA4 (carbonic anhydrase 4)
- CA6 (carbonic anhydrase 6)
- CA9 (carbonic anhydrase 9)
- GRIN1 (glutamate ionotropic receptor NMDA type subunit 1)
- GRIN2A (glutamate ionotropic receptor NMDA type subunit 2A)
